Compound: NAVITOCLAX
Species: Homo sapiens
Database: DGIdb

Targets (14):
- POLI (DNA polymerase iota): DTC
- BCL2L1 (BCL2 like 1): inhibitor; ChEMBL, GuideToPharmacology, TTD
- TP53 (tumor protein p53): JAX-CKB
- FGFR2 (fibroblast growth factor receptor 2): JAX-CKB
- CCND1 (cyclin D1): TTD
- ALK (ALK receptor tyrosine kinase): JAX-CKB
- NRAS (NRAS proto-oncogene, GTPase): JAX-CKB
- BCL2 (BCL2 apoptosis regulator): inhibitor; ChEMBL, DTC, GuideToPharmacology, TALC, TTD
- POLK (DNA polymerase kappa): DTC
- BCL2L2 (BCL2 like 2): inhibitor; ChEMBL, TTD
- PIK3CA (phosphatidylinositol-4,5-bisphosphate 3-kinase catalytic subunit alpha): JAX-CKB
- BRAF (B-Raf proto-oncogene, serine/threonine kinase): JAX-CKB
- PTEN (phosphatase and tensin homolog): JAX-CKB
- YES1 (YES proto-oncogene 1, Src family tyrosine kinase): DTC
